Organism: Homo sapiens
Source: Harmonizome dataset Klijn et al., Nat. Biotechnol., 2015 Cell Line Gene Expression Profiles
Set type: cell line
Association: gene-cell line associations by differential expression of gene across cell lines
Measurement: gene expression by RNA-seq

High expression (528):
KCTD11, CNFN, FGF11, PPP1R21, HPS6, C1orf74, KRT10, ASPRV1, TYSND1, KCNK7, GREP1, KREMEN2, DLK2, MORN3, PHLDB2, HAP1, C11orf16, TGM1, H19, TMEM256-PLSCR3, NRARP, NXPH4, COXFA4L2, ZBTB4, GALNT18,
AFAP1L2, AOPEP, SOX15, MINK1, LOC257396, TMEM88, MPLKIP, BNIP3, GLTP, TOM1L2, BICD2, FASTKD4, COL17A1, PDLIM1, TTC7A, DDX50, CA9, CAV2, FAT2, DERA, HRAS, GABARAPL1, PLSCR3, PNCK, TLCD3A,
CAST, SFN, COQ9, SNORD49B, HIF1AN, OLFML2A, CAV1, URGCP, GLUD1, CIMIP2A, TRIM16, TNK1, CLDN1, NUDT2, PAWR, PDZK1, CWF19L1, C1QTNF12, TUBB4B, WDR5, CHST7, ADM, APLN, MRPS22, CALHM2,
PRR5L, SACK1G, KLC3, ALOX12B, F3, PRICKLE3, GLE1, TMEM256, CARD9, TEKT4P2, SLC5A10, APTX, MFN2, PTRH1, GLRX3, DUSP14, MIEF2, DEPDC1B, STAG3L4, MRPS24, NXN, URGCP-MRPS24, TBX6, ARHGEF19, LRP11,
PKMYT1, SMPD5, RBL2, ADK, NDUFS4, S1PR5, FGFR3, ATPAF2, ANKRD65, TRIM7, GID4, BAG3, TOGARAM2, PDZD7, THADA, ST6GALNAC6, MIR210HG, GSDME, DDX47, EPPK1, NDUFB8, SCD5, RNF7, DMKN, JAG2,
CHRNE, SNORD36A, EIF4H, PLCH2, IQCJ-SCHIP1, PGAM1, PREPL, CARD19, RASAL2-AS1, CFAP251, SCHIP1, PIP5KL1, IL12RB2, STON1, DUOX1, BLCAP, DEF8, TRIM72, HAUS4, SFR1, B3GNT4, SRBD1, UBAC1, SLC11A1, ARTN,
ST7-OT4, CYP1A1, GEMIN4, TENT5B, LOC399815, TES, CALM2, LAMB3, DYRK4, NDUFB6, GNA15, RAPGEFL1, TAB3, STON1-GTF2A1L, SLC25A28, TRAPPC1, NDE1, LLGL1, VAV2, GRIN3B, WASHC1, PTGFRN, PAQR7, IVNS1ABP, MTMR9LP,
CRYBG2, STPG3, LDB1, LOC100507033, IDH3B, UPP1, CADM4, MALSU1, C1QL1, SLC31A2, EDF1, MRPS16, USP31, NSMF, SLC4A1, SCO1, STPG3-AS1, NKPD1, LAMC2, SIAH2, SRPK3, NDRG1, STOML2, DTD1, EXOSC1,
RFX2, AURKB, FADS3, MFAP2, COX7A2L, KCTD12, ZDHHC16, DGKA, GSTO2, ATP1B3, CCDC88B, MRPL52, MICB, NDFIP2, TNFRSF21, CAGE1, HOMER2, RIN2, RPL35, CTNNAL1, AMDHD1, DNAH11, FBXO2, YBX3, FANCG,
PPP1R13L, ADCY10, RDH12, EMG1, ESPN, GRAMD2A, NFS1, EXOSC3, CORO6, LDLR, TMEM102, LOC100506476, JUNB, CTSV, ADIRF-AS1, ABTB1, NDUFS7, CLMB, GCNT1, SERPINF2, NDUFA8, TACC2, KLHL13, DSP, NSMCE4A,
MMRN2, S100A2, BACC1, KCP, TAS1R3, FPGS, TPI1, TRPV4, NELFB, PTGES2, ZNF488, MIR4707, SAMD4A, PLD2, COX10, ARMH3, CATSPER2P1, JMJD7, SMS, CYTH3, SLC34A3, NUP37, CDH3, PCGF5, RPH3AL,
ODF2, CIAO2B, MRRF, PGK1, HSPA2, PEF1, LYPD3, STAB1, M1AP, SLC6A8, RPL17, INAFM2, FAM120AOS, SPON2, PPL, MOCS2, ATP5MK, TMEM45A, CCM2, RAET1E-AS1, RPL26, FZD4, TBC1D2, PSMF1, CFAP57,
FAM131A, PSMB6, NUDT18, DPH7, CDRT4, FLII, WNT4, NCF2, ABLIM1, PLD1, ADIRF, STAR, TVP23C-CDRT4, YEATS2, ANXA7, PWWP2B, VPS4B, CATSPERZ, PKP3, TRAPPC4, NAGS, SENP3, DNAJC25-GNG10, COL16A1, AMOTL1,
DHX32, EGFR, XXYLT1, PAXX, ATRN, MYO1G, MSH6, GOT2, STK40, NPM3, NACAD, SLC25A11, STYXL1, PARD6G, NECTIN1, CASP7, SLC2A1, TRAF3IP3, SLC39A4, MRPL51, FAM110A, MRPS15, MIR3656, ARK2N, BEND3P3,
CEP55, DVL2, IGF2BP2, MAP2K4, IL1RAP, SLC25A18, RNF144B, ENDOG, ULK2, SPECC1, RIMKLB, CCNQ, ITPKC, THSD1, BTBD2, CSRP2, OGA, CLDN7, MPI, DENND2C, TXNDC17, PLS3, FBXL22, HMOX2, MINDY4,
FAM120A, TOX4, FOXH1, MMP15, LDHA, LY6K, NMU, GAS6, MAPRE3, TIPE1, PLIN4, PERP, VWA1, SCD, LINC01176, METTL26, SH3BP1, CERCAM, PSMB7, CLDND1, EDARADD, NUP93, STX8, EMILIN3, MRPL2,
ID3, EXOC6B, DHDH, P2RX5-TAX1BP3, CAMKK1, OPLAH, NUDT22, PEMT, KLHL36, GDPD3, HAUS7, PEX5, INMT-MINDY4, RAB38, IFIT5, DHRS7B, LOC100129484, TMEM11, PAQR4, U2SURP, ALKBH5, AMOTL2, PIGZ, MIR497HG, GRHL3,
CKS2, INPP5A, RASAL2, UBC, PPP2R2D, MYBBP1A, CELSR2, WFDC21P, IFFO2, PRSS23, LIPA, TMEM40, THBS1, SNRPB, MYO1B, TMTC3, RPA1, C17orf107, SH3GLB2, ESD, GFOD1, SHANK3, OAT, KRT80, GPR75-ASB3,
PITPNM3, ICAM5, SREBF1, TBX1, RAI1, MUC4, PLEKHA1, PRKCI, PPARD, CHMP5, AIMP2, MPG, HR, FHIP1A, LIMS2, BNIPL, PLCE1, RAB14, APOL1, NCK1, TSC22D2, SNRNP70, POFUT4, ASB3, SLC15A2,
C1orf116, AQP3, FAM220A, GNAI1, CTSH, C12orf60, AK1, MRPS26, AKTIP, PRRG4, PTGS1, MNMIP1, DUSP11, UBAP1, EPS8L2, PAK6, CLTB, NYAP1, LAMA3, PSME4, MXRA8, CIZ1, LUZP1, EFNA1, ETHE1,
MMS19, ANK1, MRPL4, MRPS17, KIF13A, ROMO1, ACTL6A, ELP1, SLK, PYCARD-AS1, SNX33, PSTPIP1, CAMKMT, POLL, WASF2, MYH3, PYCARD, GRIN1, HAS3, DDIT4, GADD45A, LMTK1, LOC100288778, CDC20, WNT2B,
ERLEC1, PIGO, TAX1BP3

Low expression (950):
ZNF346, UIMC1, GUF1, NSD1, LOC653712, ETFBKMT, CDK5, FKBP7, CNOT4, NOX1, GCC2, DZANK1, KANSL3, GNE, LDAH, CFAP210, DZIP3, KANSL1L, TTLL1, TMEM116, C22orf46P, TMEM131, PLAA, FOCAD, PRR22,
CCDC30, TLK1, WEE2-AS1, GOSR1, C2orf92, CEP41, LOC100506679, GK, GCNA, LCA5L, CMTM7, DCP1A, HNRNPL, PMVK, PHF12, DUSP19, DRC8, ZNF444, PLCD4, AVIL, PAQR6, DNAL4, EPC1, GHRL, CYP20A1,
IQCN, ATP6V1G2, STK36, GPR35, HYCC2, ACTR1B, AMPD1, SERHL, LOC728024, GDF9, DNAH1, ORMDL1, LOC100130856, ACTA1, CRAT, RASGRF2, L3MBTL2, MCOLN1, AXIN2, EPC2, TMEM198B, ZBTB12, ZNF425, MLLT3, TSACC,
STMP1, PGAM2, TMEM140, PJVK, IFT27, SRD5A3, ZNF438, PI4KA, ZNF487, CFAP410, SLC25A20, LRRC46, MYL5, FHIT, LOC90784, MIR4800, SLC4A2, MT-TI, LOC728743, ZFHX2, KLHL9, TRIM24, TECPR1, NUFIP2, KCNIP4,
GLB1L, TMEM86B, LOC400927, LOC728752, RHBDD1, TRMT10A, TMEM184C, BCDIN3D-AS1, PSPN, GPAT4, DNAJC28, DYRK1A, UCP3, ZNF85, TEX14, CFAP418, ATP6V1C1, MT-TQ, C3orf62, HEMK2, NUP35, CHST5, FBXL19-AS1, TLE6, SLC60A2,
TSSK2, PIERCE2, DNAJB6, OSER1-DT, NSRP1, UTP14C, ASIC3, DNAH12, LOC100335030, ORC2, VMA12, ASNSD1, ITGA10, ZNF70, LPXN, ZC3HC1, LOC100510710, STARD7, THAP6, TADA2B, CRELD1, BRAF, DNAL1, TUBGCP5, BCDIN3D,
LRRC37B, ACAA2, LEAP2, INO80D, REC8, GCSHP3, NR1I3, PPP2R5B, TTLL13, PIKFYVE, TIMM23B, ABHD6, ACRBP, POU6F1, DLG2, METTL2B, BRPF3, NRN1L, SNRNP200, RANBP2, ANKRD44, SLC25A45, TSNAXIP1, FREY1, TCP10L,
SUMO1, NLRC4, EAF1, MAST3, NLK, GSTZ1, FAM193A, H2AC12, NEK8, SNED1, CSPP1, HNRNPA3, ADO, C2orf69, SUZ12, SIRT4, FUT8-AS1, AMIGO3, MSRB2, NPIPA2, NEK10, CARD8, TMEM53, PPM1D, BCKDHB,
GLIPR1L1, SESTD1, LAP3, SUMO1P3, SUPT6H, ACTMAP, MKLN1, CCDC148, SCG2, LOC100506544, LASP1NB, CCNT2, PAXBP1-AS1, OCIAD1, CDKL3, BBOF1, MACF1, POPDC2, GBA1LP, VCPIP1, ZNF821, MTDH, SMPD1, HSD17B14, TMEM33,
RPE, MTAP, NUS1, FGGY, DERL3, CCNG1, P2RX4, PRPF18, PKD2L2, KIN, TAOK1, GNG3, RNF157-AS1, MCM3AP-AS1, MIR4723, YBEY, DPY19L3, TAPT1, BTBD9, DCUN1D4, TMEM209, RBM5-AS1, SLC45A4, CPEB4, ZNF800,
YPEL1, ZNF37A, E2F3, SMARCAL1, IFNAR1, TMEM170B, RSPH4A, ZEB1-AS1, PRRT1, LOC100506124, SPIN2B, TYW2, VPS13B, RAD51C, AGFG1, FCER1G, LOC100506562, SLC2A11, RSPO1, MDH1B, TM9SF4, ZNF638-IT1, ANKRD26, B3GNT1, LOC401052,
PCYOX1L, RDH5, PAXIP1-AS2, ZBTB37, GDPGP1, PCSK4, ESS2, SEMA6C, LIN54, TMCC1-DT, UBR3, LMBR1, RRM2B, TSLIG2, TAF3, RNF157, MIR4750, GTF3A, SLC25A32, DISP1, POGLUT1, TOMM40L, RSPH9, PHYH, SLC5A4,
ETNK1, ATF2, METAP1D, ANKRD34A, SF3B1, ITGB1BP2, MAP3K7, IQCE, TNRC6B, GPR155, TPK1, C5orf34, N4BP2, ZNF33A, SQLE, CASP9, MARCHF2, FAM227A, MORN2, PIK3AP1, MMP24, ASB8, CREB3L4, MIR4271, SMARCAD1,
BBS4, CWC22, LINC01963, LSM1, HSPA13, NOSTRIN, CUL3, JMJD1C, HSD11B1L, RNF25, CDC14A, ZACN, KMT2C, ZNF235, SLC16A4, ZDHHC14, TFPT, MXD4, ZNF2, RBM12B-AS1, NOMO2, ZBTB24, STARD7-AS1, SEC63, ETFDH,
ZNF613, SP3, MFF, EIF4ENIF1, REV1, GDPD5, CUL9, PLCL2, ZFAT-AS1, VPS35L, RCHY1, IFT172, ACBD5, ATP7B, LAMTOR3, CNNM4, CDK19, PPP4R2, SNAI3-AS1, PTPN4, SDCBP, LINC00852, NBN, LOC100128105, CASP2,
STAU2, WDR97, AQP11, TRNT1, EEIG2, OTUD6B, TPI1P2, MGRN1, LOC644762, PP2D1, TBXAS1, SPIN2A, DDX17, ULK4, LSMEM1, SYNJ1, LIN7C, EMC2, SH3KBP1, ZNF181, ZNF490, BPHL, OSGEP, MIP, MEI1,
CACNA1G, FBXO38, MRAP, IFT56, TMED6, OTUD6B-AS1, PRR14, DYRK1B, LINC01144, LAT, HIPK1, SCRN3, PLEKHA3, FAM13B, DMC1, RBM45, ZBTB49, BMP8A, PSMG3-AS1, ATIC, CYP4V2, CLDN15, EXOC4, CASD1, LUC7L,
GPM6B, SEMA3F-AS1, LOC100506473, CEMP1, ZEB1, DCK, DENND5B, COPS8, SLC35A1, BRME1, DNAJC9-AS1, NR2C2, GPR137C, GABPA, IWS1, ZNF780A, CNIH3, SNORA72, SERHL2, LOC344967, LRFN3, PHIP, SPATC1L, MBD5, POLN,
ZMPSTE24, SPATA1, ENY2, ITGA7, ALG11, WASHC2A, RAB15, ANTXR2, DONSON, SAP130, HECTD4, GUSBP1, EBLN2, TMUB1, DRP2, ANKRD17, TMEM127, ADM5, USP37, NLGN3, KPNA5, AMH, ZNF621, WDR19, RHEB,
PRKRA, TNPO3, SLC10A5, SNAPC3, ZNF689, BSN, HNF1A, SLC25A25-AS1, QTMAN, ZNF268, CUL7, RALGAPA1, LMF1, LTN1, PSD3, ZC3HAV1, CAPNS1, MFSD8, SLC20A1, CCDC47, C1QTNF3-AMACR, SSPN, THAP7, MIR4321, ATXN2,
LRGUK, YTHDF3, CFLAR, ANKRD23, SCAMP5, PCBD2, SCARNA9, DRC1, PYGM, AURKAP1, PEX26, PDE4B, JAGN1, ARFGEF1, BTBD18, DNAJB14, MIR4751, MLANA, STAM2, SLC49A3, ARL5A, LBR, MEGF8, ZSCAN20, ARRB1,
ZNF566, CNTF, PLA2G6, IRF9, DRC10, ZNF608, MGAT5, EP300, TRAPPC10, CUL2, ATP13A1, TTC21A, SON, TTLL3, SNORA20, QRSL1, EP400P1, STOM, UBR5, TYW5, DRC2, PMCH, PARD3, NDUFA5, ZNF184,
GTF3C6, ARMC1, RTN2, UBN2, TIGD1, C4orf46, TMEM81, CCDC171, WNK4, PBX2, UVRAG, MUS81, SMG9, ABHD2, RBM5, EIF4E, RHBDL3, NUP50, ZNF678, ARL16, ALG8, CHRNA10, CLN3, GET1, CBLL1,
PRPF3, PLIN2, CYP2D6, HESX1, ZNF230, ZNF398, PSMD6-AS2, ZNF844, RBM33, DHX57, NAGA, SEPTIN2, DOCK4, AMACR, ATP6V1H, DCLRE1C, ZNF771, PTPRJ, TMEM97, KIF5B, TMEM232, REPIN1, LARS2, MINDY3, TSN,
LOC100507437, IQUB, MSL1, VIRMA, LOC100128077, CCDC91, ARHGEF9, ZBTB46, OSGIN2, CASP8, ATF5, LOC100652999, GHDC, WASHC5, LMBRD1, GAA, MAP3K12, SLC38A7, KDM8, SMC1B, CSTF2T, ZNF865, SLC37A3, NDUFA6-DT, TTC3,
KCNAB3, SLC39A10, METTL25, ASF1A, SETD4, SEMA4C, PARG, SYCP3, SPAG5-AS1, MIR548D1, SMIM45, ING5, POP1, SECISBP2L, PLPPR3, KLRG1, LINC01000, SYNRG, SMIM20, FMC1, ACP4, UBE2K, SPAG8, LINC01140, RASGRP3,
RAB23, LOC100128908, TTC9C, RPEL1, TGFBRAP1, CENPQ, ZNF852, TERF1, C14orf119, GNAT2, ZNF565, VARS2, MYLK3, RARB, BRSK1, TBC1D5, LNPK, CYREN, AK9, CFLAR-AS1, ARHGAP26, HIPK2, ILKAP, SGK2, MARCHF7,
TOP1, BCL9, NPIPA3, PPM1N, PDE6B, LOC100130027, LOC100506753, HSPA14, SACM1L, TCAP, PRUNE1, NOXRED1, RAB5A, CLEC4A, PEX2, TXK, SLC35A4, GORASP2, RN7SK, ZNF212, CIAO1, YWHAZ, ZNF180, SEZ6L2, HPX,
IL11RA, IP6K1, MYADML2, MAD2L1BP, ATP7A, MERTK, NPRL3, TGS1, ATG2A, TNFRSF10C, RAF1, AHCYL2, METTL6, WAC, BRPF1, RIF1, PRKAB1, NBEA, ENDOV, MEX3A, DOK1, LOC100131691, TUBA8, COPS5, COQ10B,
GDAP2, ZMYND10, MYH15, ZNF615, SYTL2, AOC3, AAMDC, MCM3AP, DEPTOR, AMN1, KLHDC10, FIZ1, PCM1, CHPT1, ZC3H7A, CCDC159, BKGD, ZNF764, UPF2, GRSF1, LUC7L2, LOC100506596, ATF7, PPIEL, CLK1,
TRIP12, SLC25A38, HSDL1, CELF3, CERS2, CHST12, SLC11A2, CNST, PARPBP, FAM222A, ADAMTS13, TCEA1, CTSK, SAMD13, BTBD8, GFPT1, ANKRD50, UBA6-DT, ZC3H15, NLGN2, FBXL19, MAML3, IFT20, PGPEP1, FLRT1,
DGCR6L, LOH12CR2, UBQLN4, CYTH2, MIR877, DIP2C, ZFAND2B, PTBP2, XRCC5, ATAD5, GTF3C3, CUL1, LOC729603, MTO1, FLACC1, FMNL3, ARHGAP24, SEC61A1, TOE1, COMMD3, FLJ32255, MIR3605, CLGN, RYBP, LOC339666,
MIR3620, TOP2B, HES6, MARCHF3, RMDN1, NSF, DNASE1L2, DNAH7, POGK, MED12, NIF3L1, TRIB1, MMP19, ZNF776, RPS6KL1, ABCC11, MIA3, ACOX3, PLEKHG2, EIF3C, SLC30A6, RAPGEF2, MED1, STT3B, ZMAT5,
ARID3C, PALM2AKAP2, KCND1, GAL3ST3, ZNF275, DNAAF4, ZNF670, SLC35E2A, CCDC174, DOCK7, APPBP2, SLC4A5, ZSCAN2, KLHDC1, THAP9-AS1, KAT2B, RRP36, CNNM3, CTBP1-DT, SPHK2, PHF20L1, FERMT3, ZNF358, C2CD2L, PPIL3,
RBM12B, YJEFN3, SDAD1, SUSD5, LUZP6, MTPN, SLC35E2B, TANK, TMCO1, RIPK1, HOXB3, EZH2, ZNF207, LINC01547, WSB1, AMDHD2, SNX4, USP32, DDAH2, BMS1P20, SNORD20, TPCN2, MOB1B, SENP6, PAXIP1,
RAB18, EHMT2, HGD, TTC21B, CCNB3, SLC35B4, CDC40, H2BC17, ZNF134, TMT1B, ZC2HC1A, LEPROTL1, ZNF709, TCEAL8, ANXA6, CASP8AP2, PIP4K2A, ZNF629, SNX32, ZNF300, PHF21A, AGAP6, LOC652276, ATP5PF, TBC1D17,
LOC100128164, KIAA0825, BOLA2B, TIGD3, PPM1K, ZNF653, BPNT1, PKD2, ASB14, TAF1B, CDKAL1, SOS1, CCDC150, CHCHD3, NUDT12, RASSF3, FAM161B, MIR641, CSRNP2, TCTA, DYNLT2B, C8orf44, TTC38, FBXO28, MGC27345,
PPP1R10, ZNF25, GBA1, FCHSD1, ARV1, ABCF2, PBLD, ALDH7A1, BSCL2, PPIP5K2, SNORA2C, TSNAX-DISC1, ZNF778, GARIN1A, EMC3, TMEM64, CDC50A, RFC1, RRN3P3, GORAB, ITIH4, BCAS3, KIF5A, PATZ1, ZNF480

Gene set: BICR 78
cell line derived from oral cavity (Klijn et al., Nat. Biotechnol., 2015)
